Organism: Homo sapiens
Source: MSigDB 2026.2.Hs, GO biological process

Members (12):
- LRP2 (LDL receptor related protein 2)
- FGF2 (fibroblast growth factor 2)
- NRP1 (neuropilin 1)
- PDGFRB (platelet derived growth factor receptor beta)
- TGFBR3 (transforming growth factor beta receptor 3)
- TGFBR1 (transforming growth factor beta receptor 1)
- TBX5 (T-box transcription factor 5)
- TBX1 (T-box transcription factor 1)
- SPRED1 (sprouty related EVH1 domain containing 1)
- VEGFA (vascular endothelial growth factor A)
- NOTCH1 (notch receptor 1)
- MIR1-1 (microRNA 1-1)

Set: GOBP_CORONARY_VASCULATURE_MORPHOGENESIS
coronary vasculature morphogenesis
Exact source: GO:0060977
